# mitochondrial proton-transporting ATP synthase complex binding

Organism: Canis lupus familiaris
Source: Gene Ontology annotations
Aspect: molecular function
Evidence codes: IEA electronic annotation

Binding to a mitochondrial proton-transporting ATP synthase complex.

Genes annotated directly (1):
- ATP5IF1 (ATP synthase inhibitory factor subunit 1): enables, IEA

Identifier: GO:0140260
Parent terms: is a protein-containing complex binding
